Set: Leukotriene B4
Species: Homo sapiens
Database: Harmonizome dataset HMDB Metabolites of Enzymes
Description: A leukotriene composed of (6Z,8E,10E,14Z)-icosatetraenoic acid having (5S)- and (12R)-hydroxy substituents. (Chemical Entities of Biological Interest Ontology, CHEBI_15647)
Link: http://www.hmdb.ca/metabolites/HMDB01085
Set type: metabolite
Association: protein-metabolite associations by manual literature curation
Measurement: association by literature curation

Genes (8):
CYP4F8, CYP4F22, LTB4R2, LTB4R, CYP4F2, CYP4F3, LTA4H, CYP4F11
